microRNA set: sleep (GO:0030431)
Species: Homo sapiens
Database: miEAA, GO Annotations indirect mature

microRNAs (4):
- hsa-miR-130a-3p
- hsa-miR-197-3p
- hsa-miR-24-3p
- hsa-miR-346
